GDP-Man:Man(1)GlcNAc(2)-PP-Dol alpha-1,3-mannosyltransferase activity
Canis lupus familiaris, Gene Ontology annotations

Catalysis of the reaction: a beta-D-Man-(1->4)-beta-D-GlcNAc-(1->4)-alpha-D-GlcNAc-diphospho-di-trans,poly-cis-dolichol + GDP-alpha-D-mannose = an alpha-D-Man-(1->3)-beta-D-Man-(1->4)-beta-D-GlcNAc-(1->4)-alpha-D-GlcNAc-diphospho-di-trans,poly-cis-dolichol + GDP + H+.

Identifier: GO:0004378
Synonyms: GDP-D-mannose:D-Man-beta-(1->4)-D-GlcNAc-beta-(1->4)-D-GlcNAc-diphosphodolichol 3-alpha-mannosyltransferase activity
Parent terms: is a alpha-1,3-mannosyltransferase activity; is a GlcNAc(2)-PP-Dol mannosyltransferase activity
Aspect: molecular function
Evidence codes: IEA electronic annotation

Genes annotated directly (1):
- ALG2 (ALG2 alpha-1,3/1,6-mannosyltransferase): enables, IEA
